Organism: Homo sapiens
Source: miEAA, miRTarBase mature

microRNAs (107):
hsa-miR-101-3p, hsa-miR-1247-3p, hsa-miR-1292-3p, hsa-miR-1297, hsa-miR-155-5p, hsa-miR-186-5p, hsa-miR-1976, hsa-miR-204-5p, hsa-miR-211-5p, hsa-miR-2276-5p, hsa-miR-26a-5p, hsa-miR-26b-5p, hsa-miR-3065-5p, hsa-miR-30a-3p, hsa-miR-30d-3p, hsa-miR-30e-3p, hsa-miR-3127-3p, hsa-miR-3157-5p, hsa-miR-3161, hsa-miR-3164, hsa-miR-3170, hsa-miR-323a-5p, hsa-miR-335-3p, hsa-miR-340-3p, hsa-miR-34a-3p,
hsa-miR-34a-5p, hsa-miR-3609, hsa-miR-3617-3p, hsa-miR-3622a-3p, hsa-miR-3622b-3p, hsa-miR-3622b-5p, hsa-miR-3672, hsa-miR-369-3p, hsa-miR-4252, hsa-miR-4277, hsa-miR-4279, hsa-miR-4465, hsa-miR-4469, hsa-miR-4486, hsa-miR-4536-3p, hsa-miR-4649-5p, hsa-miR-4691-3p, hsa-miR-4722-3p, hsa-miR-4755-5p, hsa-miR-4766-5p, hsa-miR-4768-5p, hsa-miR-4775, hsa-miR-4793-3p, hsa-miR-4797-5p, hsa-miR-5001-3p,
hsa-miR-5006-3p, hsa-miR-5009-3p, hsa-miR-508-5p, hsa-miR-5088-3p, hsa-miR-517a-3p, hsa-miR-517b-3p, hsa-miR-517c-3p, hsa-miR-539-5p, hsa-miR-548ah-5p, hsa-miR-548av-5p, hsa-miR-548k, hsa-miR-548n, hsa-miR-5572, hsa-miR-5586-3p, hsa-miR-584-3p, hsa-miR-590-3p, hsa-miR-599, hsa-miR-615-5p, hsa-miR-623, hsa-miR-635, hsa-miR-642a-5p, hsa-miR-6512-3p, hsa-miR-6513-3p, hsa-miR-661, hsa-miR-6720-5p,
hsa-miR-6727-3p, hsa-miR-6729-5p, hsa-miR-6736-3p, hsa-miR-6737-5p, hsa-miR-6747-3p, hsa-miR-6756-3p, hsa-miR-6774-5p, hsa-miR-6778-3p, hsa-miR-6791-3p, hsa-miR-6809-3p, hsa-miR-6812-5p, hsa-miR-6819-5p, hsa-miR-6820-3p, hsa-miR-6827-3p, hsa-miR-6829-3p, hsa-miR-6833-3p, hsa-miR-6836-3p, hsa-miR-6845-3p, hsa-miR-6849-3p, hsa-miR-6855-5p, hsa-miR-6864-3p, hsa-miR-6873-3p, hsa-miR-6892-3p, hsa-miR-7159-5p, hsa-miR-759,
hsa-miR-766-3p, hsa-miR-7703, hsa-miR-7704, hsa-miR-8054, hsa-miR-8062, hsa-miR-873-3p, hsa-miR-939-3p

microRNA set: NUPL2
